NCI-H1770
Homo sapiens, Harmonizome dataset COSMIC Cell Line Gene Mutation Profiles

disease: neuroendocrine carc- cinoma; non-small cell lung cancer (lung primary) (Cell Line Ontology, CLO_0008017)

Set type: cell line
Association: gene-cell line associations by mutation of gene in cell line
Measurement: gene mutation by data aggregation

Genes (1368):
A2ML1, ABCA13, ABCA2, ABCA4, ABCA8, ABCA9, ABCB4, ABCC8, ABCC9, ABHD12B, ABI3BP, ABLIM2, ABLIM3, ACACA, ACAD10, ACAN, ACAP2, ACCSL, ACE, ACE2, ACHE, ACO2, ACP4, ACSL4, ACSM2B,
ACTL7A, ACTN2, ADAM2, ADAM28, ADAM29, ADAM32, ADAMTS16, ADAMTS20, ADAMTS6, ADAMTSL1, ADAMTSL2, ADAMTSL3, ADAR, ADAT1, ADGB, ADGRB3, ADGRE5, ADGRF5, ADGRG3, ADGRL1, ADGRL2, ADGRL3, ADGRV1, ADH7, AFMID,
AGBL3, AGFG2, AGMO, AGTRAP, AGXT2, AHNAK2, AJAP1, AK8, AKAP12, AKAP8, AKNA, ALDH1A1, ALDH3B2, ALMS1, AMER1, AMN1, AMOTL1, ANAPC2, ANGEL2, ANK2, ANKFY1, ANKRD11, ANKRD17, ANKRD30B, ANKRD46,
ANKS1A, ANO1, ANO5, AP2A1, APBB1IP, APLNR, APLP1, APOB, APP, APPL2, AQP5, AQR, ARF3, ARHGAP10, ARHGAP29, ARHGAP32, ARHGAP5, ARHGAP9, ARHGEF10, ARHGEF11, ARHGEF19, ARHGEF5, ARID1B, ARID4B, ARMC5,
ARMC6, ARMC9, ARMCX3, ARNT, ARRB2, ARRDC5, ARSA, ART5, ASCC2, ASCC3, ASGR2, ASXL3, ASZ1, ATAD3B, ATG2A, ATM, ATP10A, ATP10D, ATP13A5, ATP2B1, ATP2C2, ATP6V0A4, ATP6V1C1, ATP8A1, ATXN3,
ATXN7L3, AUTS2, AVEN, AXL, B3GALT1, B3GAT1, B4GALNT2, B4GALT2, BANK1, BAZ1A, BCAR3, BCHE, BIRC6, BLTP3A, BLZF1, BNIP3, BORCS5, BPI, BPIFA1, BPIFB6, BRDT, BRINP3, BRWD1, BSN, BTF3L4,
BTLA, BTN2A2, BTN3A1, BUD23, C1QB, C2CD3, C9, CA11, CAB39L, CABIN1, CABP1, CACNA1B, CACNA1E, CACNA1G, CACNA1I, CACNA2D1, CACNG7, CADM2, CALCB, CALN1, CALR3, CAMK2A, CAMSAP1, CAPN11, CAPN2,
CAPN9, CARD6, CARD9, CASP4, CATSPER1, CATSPERG, CBLB, CC2D1A, CC2D1B, CC2D2A, CCDC33, CCDC80, CCDC88C, CCDC91, CCIN, CCKBR, CCNA1, CCND2, CCNYL1, CCPG1, CCR2, CCT6B, CD163, CD163L1, CD180,
CD200, CD200R1L, CD22, CDC42BPA, CDC45, CDH11, CDH15, CDH9, CDK19, CDK8, CDSN, CDX1, CEACAM8, CECR2, CEL, CELA2B, CELF2, CEP250, CEP290, CEP295, CEP350, CFAP65, CFAP74, CFHR4, CFHR5,
CHD1, CHD5, CHEK2, CHFR, CHL1, CHRM2, CHUK, CIAO1, CKAP5, CLC, CLCN2, CLCN6, CLDN12, CLGN, CLUH, CLVS2, CMKLR1, CNGA4, CNGB1, CNOT12, CNTN4, CNTNAP4, CNTNAP5, COL11A1, COL14A1,
COL19A1, COL1A1, COL23A1, COL4A3, COL4A4, COL6A6, COLEC10, COQ10B, CORIN, CP, CPA5, CPLX3, CPNE1, CREB3L1, CREB3L2, CREBBP, CRHR1, CRISPLD1, CROCC, CRP, CRTC1, CRYZ, CSMD1, CSMD3, CTAGE1,
CTNNA2, CTNND2, CTSG, CUBN, CUL1, CUL7, CUL9, CYCS, CYP2C18, CYP2C19, CYP2C9, CYP2S1, CYP39A1, CYP3A7, CYP4F22, CYP4F3, CYP4V2, DAGLA, DAPK3, DBH, DBNL, DCAF11, DCAF13, DCAF16, DCC,
DCDC2, DCLK1, DCTN1, DDA1, DDR1, DDX18, DEDD, DEFB116, DEFB119, DERA, DGCR8, DGKA, DGKB, DHX35, DHX57, DICER1, DIDO1, DISP3, DIXDC1, DKK1, DKK2, DLG2, DLK1, DMBT1, DMD,
DMXL1, DNAH10, DNAH11, DNAH12, DNAH14, DNAH2, DNAH6, DNAH8, DNAI1, DNAI4, DNAJC10, DNALI1, DNASE1, DOCK10, DOCK2, DOCK3, DOCK7, DOP1A, DOT1L, DPP6, DPP7, DPP8, DRC1, DRC2, DRC7,
DRGX, DSCAM, DSG3, DSG4, DSP, DST, DUS2, DUSP21, DUSP23, DUXA, DYNC1LI1, DYNC2H1, DYSF, ECT2L, EDEM3, EGFLAM, EIF2AK4, EIF4G1, EIF4G2, ELAC1, ELAVL2, ELFN1, ELL, ELMO3, EMC9,
ENAH, ENO4, ENPP1, ENPP5, EPHA3, EPHB2, EPHB3, ERC2, ERF, ESAM, ESS2, EXD2, EXD3, EXOC3L1, EXPH5, EXT1, F7, FABP7, FAM111B, FAM120B, FAM170A, FAM27E2, FANCA, FANK1, FAS,
FASN, FAT1, FAT2, FAT3, FAT4, FBLN2, FBN1, FBXL7, FBXO47, FBXW12, FCER2, FCGBP, FCGR3A, FCN1, FERMT1, FGB, FGF23, FGF7, FGFR4, FIBCD1, FIGNL1, FKBP15, FLG, FLG2, FLT3,
FLT3LG, FMN2, FMNL2, FMO6P, FN1, FNDC1, FNDC8, FOLR3, FOXP1, FOXRED1, FRAS1, FREM1, FREM3, FRG2B, FRG2C, FRMPD3, FRZB, FSCB, FSCN3, FUT3, FYRD1, GAB2, GABRA4, GABRG2, GABRR1,
GAD1, GALNT1, GALNT18, GATAD2B, GDF10, GDF3, GEMIN5, GFI1B, GFRA4, GIMAP5, GJA10, GK2, GLDN, GLIPR1L2, GLIPR2, GLIS2, GLRA1, GLYAT, GMNC, GOLGA8J, GOLGB1, GON4L, GP1BA, GPC6, GPLD1,
GPR101, GPR158, GPR174, GPR179, GPR68, GPRC5B, GPRC6A, GPRIN1, GRAMD1A, GRAMD2B, GRIA3, GRIA4, GRID2IP, GRIN2A, GRIN2D, GRK5, GRM1, GSE1, GSTT1, GTPBP1, GTSE1, GXYLT1, GZMA, GZMK, H1-6,
H3C6, HAAO, HAGH, HCN1, HDAC9, HEG1, HELQ, HEPH, HERC2, HERC5, HHIPL2, HK2, HLA-DPA1, HLA-DQA2, HMOX2, HMSD, HNRNPA1, HNRNPCL1, HNRNPM, HOXC4, HOXD12, HPN, HS3ST4, HSH2D, HSP90AA1,
HSPG2, HUNK, HYDIN, ICAM1, IFNLR1, IFRD2, IFT38, IFT43, IGDCC3, IGSF1, IGSF10, IGSF3, IGSF9, IL13RA2, IL17RC, IL17RD, IL19, IL21R, IL27RA, INSM2, INTS1, INTS3, INVS, IPO11, IPO5,
IRAK3, IRF1, ISLR, ITGA10, ITGA8, ITGA9, ITLN1, ITPRID1, IZUMO1R, JADE2, JAKMIP1, KALRN, KANSL1, KARS1, KATNAL2, KATNIP, KCNA4, KCNB2, KCNC1, KCNH8, KCNK10, KCNK13, KCNK6, KDELR2, KDM2B,
KDM3B, KDM4C, KDM6B, KDM7A, KHDC4, KHDRBS1, KHK, KIAA0586, KIF12, KIF13B, KIF14, KIF15, KIF19, KIF25, KIF3B, KIR2DL4, KIR3DX1, KLHL40, KLRF1, KMO, KMT2A, KMT2C, KMT2E, KNDC1, KNTC1,
KPRP, KRIT1, KRT10, KRT14, KRT15, KRT35, KRTAP13-2, KSR1, LAMA1, LCN2, LHX2, LIM2, LIMD1, LPA, LPIN3, LPXN, LRBA, LRP1, LRP1B, LRP2, LRP6, LRRC4, LRRC43, LRRC4C, LRRC53,
LRRC8A, LRRCC1, LRRIQ3, LRRK1, LRRN3, LTBP2, LUC7L, LY75, MAB21L3, MACF1, MAGEA1, MAGEA10, MAGI2, MAGI3, MAN2B1, MANEAL, MAP1S, MAP2, MAP7D1, MAPK11, MAPK8IP2, MAPKBP1, MAST4, MATR3, MBOAT1,
MCM3, MCTP2, MED11, MED13, MEF2C, MEP1A, MEP1B, MET, METRNL, METTL16, MFSD8, MGAM, MGAT3, MGAT4C, MGAT5B, MICAL2, MKRN3, MLPH, MME, MMP1, MMP2, MMP20, MN1, MOB3B, MOGAT3,
MON2, MORC1, MORC3, MOSPD3, MPEG1, MRE11, MRGPRX4, MROH2A, MRPS22, MRTFA, MS4A10, MS4A13, MS4A6E, MSANTD1, MSANTD4, MSR1, MSTN, MTCL1, MTCL2, MTMR11, MUC12, MUC16, MUC17, MUC19, MUC4,
MUC5AC, MUC5B, MUC7, MUSK, MUTYH, MX2, MYH1, MYH15, MYH2, MYH6, MYLK2, MYO16, MYO1F, MYO3B, MYO9A, MYT1, N4BP2, NAA15, NAALAD2, NADK2, NAMPT, NAPG, NARS2, NAV3, NCAPD3,
NCKAP5L, NCOA1, NCOA3, NCOA7, NDNF, NDUFV3, NEB, NEFM, NEK10, NEK9, NFATC3, NFATC4, NFIC, NFIX, NID2, NKAIN2, NLRP10, NLRP12, NLRP13, NLRP3, NLRP4, NLRP5, NLRP6, NLRP7, NLRP8,
NOL4, NOS1, NOSTRIN, NOTCH1, NOTCH2, NOTCH4, NOX3, NOX4, NQO2, NR1H4, NRG1, NRROS, NRSN1, NRXN1, NSMCE1, NSUN5P2, NTRK2, NUP205, NWD2, NXPE4, NXPH1, NXPH3, NYAP2, NYX, OBSCN,
OCIAD2, OCRL, OGN, OLIG2, OOSP2, OR10G6, OR10G8, OR10H3, OR10W1, OR11G2, OR11H12, OR11H4, OR1E2, OR1Q1, OR2A14, OR2A2, OR2A5, OR2AE1, OR2AT4, OR2B2, OR2C1, OR2J1, OR2L13, OR2L3, OR2L8,
OR2M7, OR2T1, OR2T2, OR2T29, OR2T33, OR2T8, OR2V1, OR4A16, OR4A47, OR4A5, OR4C5, OR4K13, OR4K14, OR4K5, OR4S2, OR51H1, OR51M1, OR52H1, OR5AN1, OR5D18, OR5J2, OR5T1, OR6C6, OR6Q1, OR6T1,
OR7G1, OR8J3, OR8K1, OR8K5, OR8S1, OR8U3, OSBP2, OSBPL9, P2RY10, P2RY12, P2RY14, P3H3, PAG1, PAICS, PALB2, PALLD, PANK1, PAPPA, PAPPA2, PARD3B, PARP4, PARVB, PAXIP1, PC, PCBP3,
PCCB, PCDH10, PCDH11X, PCDHA12, PCDHA2, PCDHA3, PCDHA8, PCDHB2, PCDHB5, PCDHB8, PCGF5, PCLO, PCSK7, PCYOX1, PDCD1, PDCD11, PDCD5, PDE10A, PDE11A, PDE1A, PDE1C, PDE4DIP, PDGFRA, PDHA2, PDIA2,
PDLIM5, PDZD2, PEAK1, PEX2, PGGT1B, PGM5, PHGDH, PHLPP2, PIAS3, PIGG, PIK3C2B, PIK3CG, PITPNM1, PKD1L1, PKD1L3, PLA2G1B, PLA2G4D, PLA2G7, PLCL2, PLCZ1, PLD1, PLD4, PLEK, PLEKHA4, PLEKHB1,
PLEKHM3, PLEKHO2, PLG, PLXNA4, PNLIP, PNPLA7, POGZ, POLE, POLL, POM121C, POMT1, POP1, POU2F3, PPEF2, PPFIA4, PPP1R15A, PPP1R16B, PPP1R26, PPP1R3A, PPP1R42, PPP4R1L, PPP4R2, PPP6R1, PRDM16, PRDM9,
PREX2, PRIM2, PRKAG1, PRKCQ, PRKDC, PROCA1, PRRC1, PRRX2, PRUNE2, PSG4, PSMB11, PSMD2, PSMD3, PSMD8, PSME4, PTCHD4, PTEN, PTGER3, PTH1R, PTK2, PTPRT, PTRHD1, PXDNL, PXYLP1, PZP,
RABAC1, RABL6, RAD51AP2, RAET1L, RAI1, RALGPS1, RASAL1, RASEF, RASGRP3, RB1, RB1CC1, RBFOX1, RBM26, RBP1, RC3H2, RECQL, REG1B, REG3G, RELN, RETSAT, REXO2, RFLNA, RGS1, RGS22, RGS3,
RGS6, RHOBTB2, RIBC2, RIF1, RIMS2, RLF, RNASE13, RNASE6, RNF123, RNF130, RNF157, RNF182, RNF20, RNF207, RNMT, RP1, RPGRIP1, RPH3A, RPL18, RPS10, RPS2, RPS6KC1, RPTN, RSPH10B2, RTN3,
RUSC2, RWDD2B, RXFP1, RYR1, RYR3, SACK1C, SAV1, SCAND3, SCAPER, SCG3, SCN11A, SCN3A, SCN4A, SCN5A, SCN7A, SCUBE1, SDK1, SDR42E1, SEC13, SEC14L6, SEC16A, SEC31A, SEL1L2, SEMA3A, SEMA4C,
SEMA5B, SENP7, SERPINA3, SERPINA9, SERPINB10, SERPINB2, SERPINB7, SERPINB9, SERPINE1, SERPINH1, SETD1A, SETD2, SETD3, SFI1, SGO2, SH2D2A, SH3TC2, SHANK2, SHC1, SHE, SI, SIDT1, SIGLEC12, SIGLEC16, SIK3,
SKP2, SLAMF9, SLC12A5, SLC13A3, SLC14A2, SLC15A5, SLC16A10, SLC17A4, SLC1A3, SLC22A1, SLC22A15, SLC22A6, SLC24A5, SLC25A10, SLC25A52, SLC26A1, SLC26A5, SLC27A3, SLC29A4, SLC2A3, SLC34A2, SLC35A3, SLC35G5, SLC38A10, SLC40A1,
SLC4A1, SLC4A11, SLC4A9, SLC5A5, SLC5A6, SLC5A7, SLC66A1, SLC6A13, SLC6A19, SLC8A1, SLC8A3, SLC9A8, SLCO1A2, SLCO1B1, SLFN12, SLFN12L, SLIT3, SLX4, SMARCC1, SMARCD3, SMG8, SMOX, SMPD2, SMPD3, SMPX,
SNAP25, SNCAIP, SNED1, SNTG2, SNX19, SNX29, SOX6, SPACA1, SPAG11B, SPAG5, SPANXN3, SPATA13, SPATA21, SPI1, SPIN4, SPOCD1, SPTBN2, SRCAP, SRPRA, SRPX, SRRM4, SS18, SSH2, SSH3, SSRP1,
ST6GALNAC6, ST8SIA3, ST8SIA6, STAB1, STAB2, STIP1, STK31, STK32A, STON2, STT3A, SUMO3, SUN5, SUPT3H, SVEP1, SYCP1, SYCP2, SYMPK, SYNE1, SYNE2, SYNM, SYNPO, SYNPO2, SYT2, SYT5, SZT2,
TAB1, TACC3, TAF1A, TAF1C, TAF1L, TAGAP, TANC1, TAOK3, TARS3, TAS1R2, TAS2R42, TASP1, TBC1D1, TBC1D9, TBX1, TCP10L, TDP1, TDRD5, TECPR2, TENM2, TENM4, TENT5D, TEP1, TESPA1, TEX15,
TFR2, TG, TGFBR2, TGIF2LX, TGM5, THOC2, THSD1, TIAM2, TLL2, TLN1, TM6SF1, TMEM106C, TMEM108, TMEM130, TMEM132B, TMEM181, TMEM212, TMEM214, TMEM217, TMEM38A, TMEM87B, TMEM94, TMPRSS13, TMPRSS2, TNFAIP3,
TNIP3, TNNI3K, TNPO3, TNRC18, TNRC6B, TNS1, TNS3, TNXB, TOPBP1, TP53, TP53BP2, TPH2, TPM1, TPO, TPRG1, TPTE, TRABD, TRAF1, TRAIP, TRAPPC3, TRIM25, TRIM46, TRIM64B, TRIM64C, TRIM71,
TRIM9, TRIO, TRIP11, TRMT10A, TRPA1, TRPM5, TRPV5, TRUB2, TSC22D1, TSFM, TSGA13, TSHR, TSHZ3, TSLIG3C, TSPAN17, TSPAN32, TSPOAP1, TTC13, TTC28, TTC29, TTI1, TTLL1, TTLL11, TTN, TTPAL,
TTYH2, TUBB8, TULP4, TWF2, UBN1, UBQLN4, UBQLNL, UBR5, UFL1, UGT2B28, UNC13A, UNC13B, UNC13C, UNC5D, UNC80, UPP1, URB1, URB2, UROC1, USH1C, USH2A, USP20, USP35, USP41P, USP9X,
VARS1, VCAN, VDAC2, VEGFC, VEPH1, VIRMA, VLDLR, VMP1, VPS13B, VWA3A, VWA3B, VWCE, WBP1L, WDR26, WDR49, WDR64, WDR7, WDR87, WNK2, WTAP, XIRP2, XPOT, ZAP70, ZBBX, ZBED4,
ZC3H11A, ZC3H13, ZC3H14, ZC3H4, ZFAND4, ZFHX2, ZFHX3, ZFP14, ZFP64, ZFP69B, ZFP82, ZFYVE1, ZHX3, ZMYND15, ZNF101, ZNF217, ZNF264, ZNF283, ZNF320, ZNF326, ZNF33A, ZNF366, ZNF385B, ZNF415, ZNF432,
ZNF454, ZNF460, ZNF461, ZNF467, ZNF470, ZNF501, ZNF512B, ZNF519, ZNF530, ZNF534, ZNF536, ZNF546, ZNF559, ZNF560, ZNF583, ZNF615, ZNF616, ZNF618, ZNF629, ZNF671, ZNF678, ZNF69, ZNF70, ZNF713, ZNF716,
ZNF729, ZNF737, ZNF74, ZNF804A, ZNF831, ZNF836, ZNF839, ZNF845, ZNF850, ZNF852, ZNF90, ZNF99, ZNHIT6, ZP4, ZSCAN1, ZSCAN5B, ZWILCH, ZYG11B
